Organism: Homo sapiens
Source: Harmonizome dataset TargetScan Predicted Nonconserved microRNA Targets
Set type: microRNA
Association: target gene-microRNA associations predicted using nonconserved miRNA seed sequences
Measurement: association by computational motif search

Genes (524):
EIF2B3, OSBPL9, CPLX2, CHRNA9, SLC1A1, ZBTB41, IL13RA2, TMPRSS15, CSTF2T, RRM2, NEFL, ZNF443, FSD1L, ABCB10, VSNL1, HRH4, MFHAS1, NARS2, MME, ANTXR1, FKBP1A, KCTD4, MTARC1, TGFBR2, TRA2A,
PLG, ABCE1, FXR1, LIAT1, BCLAF3, ZNF331, TRIM49, COQ5, TRDN, CHST15, CRK, KBTBD13, CFAP184, AGXT2, TERB2, CD5L, GNG10, THNSL1, DNAJC25-GNG10, TMEM62, RBBP4, TOP3A, SGSM1, ISM2, NHS,
MSL3, EDIL3, ANO6, FAM120C, ADAMTS18, SYTL4, CNR1, ZNF45, IGDCC4, MTCH2, SMG1, RMND1, MINPP1, PLIN3, UBA5, ARHGAP29, EPB41L4A, TRIM49C, SGPL1, PRR20A, B9D1, EMP2, CNTLN, SSTR2, TIMM8A,
LAYN, PUM1, NUDT19, PRR20B, FRMPD4, CYP1A2, PRR20C, TMEM65, PRR20E, PRKACB, CALCRL, LDAF1, RBM8A, ZNF674, ZNF3, FAM177B, PRR20D, PTGER3, PIK3CG, CHMP5, RLIM, HPCA, FAM107B, CDC42BPB, PSMD9,
ZNF684, IL17D, CDK2AP1, AICDA, SPATS2, STRBP, FUOM, RNF170, HS2ST1, SFT2D1, DOCK2, LSM11, G3BP1, TRMT1L, MTMR7, LGALS8, NRG1, SHCBP1, RSL1D1, ZBTB6, SHMT1, SLC28A3, ZNF138, DHRS1, VKORC1L1,
SLC5A12, AKAIN1, USP32, ZNF605, GPR39, FAM25A, MCM9, RPP38-DT, MEAF6, FLVCR1, MASP1, TLDC2, PLA2R1, SRP9, UGT2A3, M6PR, STIL, BRCC3, ATP11AUN, SNX31, LOC100130357, KHDRBS2, ZFP14, NLGN1, PIGM,
MRPS18B, CHST14, TSPYL5, WWOX, CNOT4, FAM25G, GPATCH2, TRIT1, FAM25C, EXOSC6, GPR17, ATRX, SFRP5, FAM25BP, BIRC5, FCGR2A, SNTB2, TUSC1, GRAMD2B, ERAP2, KAZN, SLC15A5, MEIOC, ACBD6, MLF1,
C22orf23, NUP160, KRT71, SESTD1, LOXL4, SAMD9L, NFX1, PARP11, SH2D4A, ANGEL2, NIPAL3, SLC68A1, ZKSCAN3, GLIPR2, CMTR2, POT1, MXRA7, GREM1, ZFX, ZBED8, RALGAPA1, BZW1, GART, WDR33, APOC4,
TMBIM4, ISOC1, ZMYM5, FARP1, GATD3, TMEM183A, USP46, PDCD6IP, GFM1, FGFBP3, NID1, FCER1G, SLC35D2, TBC1D10C, C5orf22, SH3BGRL3, ARHGAP32, TBC1D23, USP6, P2RX7, IRAK4, PDLIM5, RCBTB2, KAT6A, EFHC1,
DNAJC6, SPOPL, RPL22L1, RSRC1, FCMR, CEP162, SPI1, PHF5A, BCCIP, KIF9, PTGS1, CA10, NAA15, NEK10, LRRC8A, IFIT5, PRORP, UTP23, ZNF639, CASP10, RGS20, RSKR, ADH6, NUDT4, THEM5,
C5AR1, WDR43, SLC35D4, OGT, SLITRK5, STARD4, USP33, PGGHG, ZNF737, ZNF841, DCAF16, MKRN2, UPF3B, ZNF670, EYA2, QTRT2, ASXL1, SPATA13, GLRB, PPHLN1, KCNA6, ZC3H18, PCBD1, SSBP1, BAG5,
SPATA31D4, FABP7, PCGF5, PCGF2, KCNS1, STXBP3, RHBDL2, ZNF662, TMEM50A, KMT2C, LBR, TAF1, SEPSECS, ARL17A, OR51B5, H2BC5, MMP16, RET, CAMK2N1, MPPED2, GPD2, B3GNT3, CDKN1A, ATP5MC3, ANKDD1A,
HPS4, STYXL1, DKK2, TMEM164, URB2, FHIP1A, ANO1, H2BC8, QRSL1, TXN2, OGN, CD46, MAX, GLRX5, MYO1H, TMEM207, MBP, MARCHF8, ZFP42, SWT1, KLHL2, TMEM213, URB1, GPR171, SF3A3,
DENND4B, JPT1, TACR2, TPH2, PTBP1, IGF2BP3, LITAF, SETDB2, SPRED1, ARL13B, ATG2B, CCRL2, EGFR, IGFL4, NR3C1, ITCH, ZMAT1, SCG3, PTPDC1, ITGA6, ZNF75D, IFT70B, TEX14, FBXW11, SPRTN,
NDUFC2, GREB1, GABARAPL1, CASS4, TRMT13, FAM149A, FRAS1, URI1, CFAP251, TMEM97, WDR35, NCOA7, YWHAQ, PSME4, PEX10, DIRC1, KRT23, PLA2G4F, PGM3, EMCN, DPYD, CASP2, MYORG, MS4A6A, NAT10,
CDK17, NRG4, SNX14, TMEM185A, PDPN, PRDM11, PEX2, ABITRAM, TRAPPC8, RAB21, ING1, BNIP5, PTCD2, SLC39A9, CHRNA5, ATP8B1, CALD1, TSEN34, PAPOLG, EPB41L4B, LPIN1, TRAF3, CD1B, DDB1, SH3GL3,
CENPU, RUNDC3B, ENOPH1, FAM241A, ASB2, TIPRL, F2RL2, ZNF814, LOX, REPS2, VXN, CA13, RNF39, TMEM200A, FCAR, CAPRIN1, DPH5, SDAD1, ATP7A, CBR4, VGLL2, ETV5, CDC42BPA, HNRNPLL, BRPF3,
GTF2E1, DNAL1, DCTN4, KLHL20, C16orf54, CLEC17A, ZNF221, EGF, LGALS3, PURG, SLC27A4, USP22, TYRP1, POU3F2, INTS4, TXLNB, MALT1, NSD3, ATXN7L1, SEC23B, COL1A2, ZNF75A, CALB1, DUSP16, ASB16,
HHAT, ARHGAP12, ARL5A, SLC60A2, BBOX1, LEAP2, GCSAM, SIGLEC8, DGCR6L, UBAP1, ENAM, DGCR6, POLR3G, TXNRD1, TDRD10, VSIR, ADGRL3, MOSPD2, PDE11A, H2AZ2, PLEKHA7, EIF3L, FGF1, RNASEH2B, TMEM233,
ALKBH1, SIM2, SUPT4H1, C1QTNF7, APOL3, EFNA1, GLB1L3, SP140L, SSH1, CNTNAP2, SCN9A, PLEKHA8, ZDHHC3, SLC25A48, GASK1B, MAP7D2, POC1B-GALNT4, TFCP2, PMP2, XTBD1, RMI2, PTPN7, DNA2, SORL1, CCR9,
DIS3L2, VPS36, DDOST, TBX5, MAK, TIFA, SYAP1, GABRG2, MAPK9, S100A2, CUL3, ZNF716, SSX2IP, SPAST, CD300LG, SNX13, ENOX2, MTFMT, HNF1B, KBTBD8, YRDC, GALNT4, ZNF713, ZDHHC23

Gene list: hsa-miR-3672
Link: http://www.targetscan.org/cgi-bin/targetscan/vert_70/targetscan.cgi?mirg=hsa-miR-3672
